# Multi-centric Castleman's Disease

Organism: Homo sapiens
Source: Enrichr library DisGeNET
Set type: genes associated with a disease
Resource: https://www.disgenet.org

Genes (10):
- EBP (EBP cholestenol delta-isomerase)
- TGFBR2 (transforming growth factor beta receptor 2)
- MYOM2 (myomesin 2)
- IL6 (interleukin 6)
- MIR1293 (microRNA 1293)
- MZB1 (marginal zone B and B1 cell specific protein)
- KRT20 (keratin 20)
- TLR4 (toll like receptor 4)
- HAMP (hepcidin antimicrobial peptide)
- MS4A1 (membrane spanning 4-domains A1)
